Relations of Homo sapiens LEP in curated interaction databases, through Pathway Commons

LEP interacts with A2M (BioGRID/HPRD) [PMID 9724081]; CD33 (IntAct) [PMID 10428856]; CLU (HPRD) [PMID 12824284]; COL6A1 (BioGRID) [PMID 33961781]; CRP (HPRD) [PMID 16582918]; GHRL (HPRD) [PMID 11196643]; GLB1L (BioGRID) [PMID 33961781]; GNRHR (BioGRID) [PMID 11068878]; HK3 (BIND/HPRD) [PMID 11068878]; HSF2BP (IntAct/BioGRID) [PMID 32296183]; HSPA5 (BioGRID) [PMID 33961781]; IDUA (BioGRID) [PMID 33961781]; LEPR (IntAct/DIP/BioGRID/HPRD) [PMID 8608603, 9218470, 9786864, 12226096, 15051545, 15923664 and 2 more]; NMU (BioGRID) [PMID 33961781]; POMGNT2 (BioGRID) [PMID 33961781]; PRKAA2 (HPRD) [PMID 11797013]; RIGI (BioGRID) [PMID 32513696]; S100P (BioGRID) [PMID 36233301]; SIGLEC5 (IntAct) [PMID 10428856]; SIGLEC6 (IntAct/HPRD) [PMID 10428856]; TOR3A (BioGRID) [PMID 33961781]; UCN (HPRD) [PMID 12535698].